iModulon: FliA
Organism: Escherichia coli K-12
Source: iModulonDB, PRECISE 278
Method: independent component analysis of RNA-seq profiles; genes with weights of opposite sign move in opposite directions
Regulator: FliA
Function: Chemotaxis
Category: Structural Components

Genes (30):
- fliC (flagellar filament structural protein): weight +0.241
- tar (methyl-accepting chemotaxis protein Tar): weight +0.226
- tap (methyl-accepting chemotaxis protein Tap): weight +0.215
- ycgR (flagellar brake protein YcgR): weight +0.213
- pdeH (cyclic di-GMP phosphodiesterase PdeH): weight +0.207
- cheA (chemotaxis protein CheA): weight +0.204
- cheW (chemotaxis protein CheW): weight +0.202
- cheR (chemotaxis protein methyltransferase): weight +0.201
- motA (motility protein A): weight +0.199
- tsr (methyl-accepting chemotaxis protein Tsr): weight +0.195
- motB (motility protein B): weight +0.192
- cheY (chemotaxis protein CheY): weight +0.187
- cheB (protein-glutamate methylesterase/protein glutamine deamidase): weight +0.180
- cheZ (chemotaxis protein CheZ): weight +0.172
- flxA (PF14282 family protein FlxA): weight +0.165
- ves (HutD family protein Ves): weight +0.146
- rdcB (regulator of diguanylate cyclase RdcB): weight +0.135
- fliD (flagellar filament capping protein): weight +0.130
- ynjH (DUF1496 domain-containing protein YnjH): weight +0.122
- trg (methyl-accepting chemotaxis protein Trg): weight +0.121
- uhpT (hexose-6-phosphate:phosphate antiporter): weight +0.119
- flgK (flagellar hook-filament junction protein 1): weight +0.113
- flgL (flagellar hook-filament junction protein 2): weight +0.106
- fliS (flagellar biosynthesis protein FliS): weight +0.102
- fliT (flagellar biosynthesis protein FliT): weight +0.096
- aer (aerotaxis receptor): weight +0.090
- flgM (anti-sigma factor for FliA (sigma(28))): weight +0.078
- flgN (flagellar biosynthesis protein FlgN): weight +0.071
- modA (molybdate ABC transporter periplasmic binding protein): weight +0.055
- modB (molybdate ABC transporter membrane subunit): weight +0.053
